TMCO3
Homo sapiens, Enrichr library BioPlex 2017

Set type: proteins that physically interact with the named protein or belong to its complex
Resource: http://bioplex.hms.harvard.edu/

Genes (35):
ADCK2, AGPAT5, ATG9A, ATP13A2, ATP13A3, COG4, CUL4A, CUL4B, DCAF8, DNAAF5, DPH6, FADS1, FNDC5, GGCX, GUF1, HEMK1, IFT57, METTL13, PIGQ, POTEF, PSME2, PXMP2, SLC25A17, SLC25A6, SLC26A6,
SQLE, SREBF2, STX17, TAP2, TMBIM6, TMEM259, TUBA4A, TUBB3, TUBB8, TYK2
